Experiment (factor, cell type, genome): ESR1 ECC1 HG19
Species: Homo sapiens
Database: ChEA3, ENCODE ChIP-seq library
Content: genes bound by the factor in one ENCODE ChIP-seq experiment

Putative targets (557):
ABCG1, ABHD11, ACVR1C, ADAMTSL5, ADGRG1, ADHFE1, AFF1, AGPAT2, AIFM2, AKNA, ALDH3A2, ALPI, ALS2CL, AMOTL2, ANKRD1, ANKRD2, ANXA1, ANXA11, ANXA2, ANXA3, ANXA6, ANXA9, AOC3, APBA2, APRT,
AQP5, ARHGAP23, ARHGEF19, ARHGEF37, ARPC1B, ASB1, ASS1, ATF1, ATG4D, ATP13A2, ATP8B2, B3GALT4, B3GNT3, B3GNT6, BAIAP2L1, BCAM, BCL9, BCR, BHLHE40, BRI3BP, BTBD19, C1QTNF3, C1QTNF6, C5AR2, CA12,
CACHD1, CAP2, CAPN2, CARD10, CASTOR1, CAVIN2, CCDC159, CCDC88C, CCN5, CCND1, CDH18, CDH2, CDK18, CDS1, CELSR1, CEP135, CFD, CHD9, CHDH, CHPT1, CHST15, CIB4, CILP, CIPC, CKB,
CKS2, CLASP2, CLN8, CLUH, CMTM2, COL9A3, COQ2, CPM, CPT1B, CRIP2, CRYAA, CRYGC, CSRP3, CST6, CTDP1, CUEDC1, CYP1A2, CYP1B1, D2HGDH, DCAF6, DDAH1, DDAH2, DDO, DHFR2, DHRS3,
DIPK1B, DLGAP1-AS1, DNAI4, DNAJC5B, DNMBP, DOK7, DRC10, DUSP6, E2F8, E4F1, EBAG9, ECI1, ECSIT, EDN2, EHD1, EIF3A, EIF4B, ELANE, ELF3, EMP1, ENAH, EPHB2, EPN3, EPS8L2, ERN1,
ESPN, ESRP2, FABP3, FADD, FAM81A, FAM86EP, FAT2, FBP1, FBXL22, FBXL3, FBXW11, FBXW4P1, FCGBP, FER1L6-AS1, FFAR4, FGF18, FKBP10, FKBP4, FMN1, FOXK1, FSTL3, FTCDNL1, FUT3, FUT8, FZD5,
G0S2, GADD45GIP1, GAL3ST3, GALNT7, GAPDH, GAS2L1, GAS6, GCLM, GCNT1, GCNT2, GCOM1, GDA, GDPD1, GGA1, GGT1, GNB1L, GPRIN1, GPSM1, GPT, GREB1, GRHL1, GSE1, GTF2IRD1, GYPA, H3-3A,
H3P6, HBA2, HCN2, HDAC7, HERC5, HES1, HES2, HMOX2, HNRNPH3, HOMER2, HOXA7, HOXB5, HR, ID1, IER5L, IL17RB, IL1R2, IL24, IP6K3, IQCN, ITGB2, ITGB8, ITSN2, JAZF1, JAZF1-AS1,
JDP2, JMJD7, JMJD7-PLA2G4B, JUND, KALRN, KANK2, KAT6B, KCNC4, KCNE3, KCNH8, KCNIP4, KCNJ1, KCNJ5, KCNK15, KCNK6, KCTD11, KEAP1, KIF9-AS1, KLF10, KLF13, KLF15, KLF9, KLHDC7A, KLHDC8A, KRT13,
KRT23, KRT5, KRT73, KRT80, KRTAP1-1, KRTAP2-2, LAMA5, LAMB3, LAMC1, LCN12, LCN8, LDB1, LDB3, LINC00336, LINC00511, LINC00955, LINC02167, LITAF, LMX1B, LOXL4, LPAR1, LPIN1, LRATD2, LRP5L, LRRC58,
LRRC8B, LRRN3, LRSAM1, LTBP3, LY6E, LY6E-DT, MALL, MAN2C1, MANEAL, MAP2K7, MAP6D1, MARVELD2, MCF2L, MCF2L-AS1, MEF2A, MELTF-AS1, METRNL, MFGE8, MFSD12, MICOS10, MIER1, MIR200B, MIR2276, MIR23A, MIR24-2,
MIR27A, MIR30A, MIR3148, MIR3150A, MIR3150B, MIR3155A, MIR3155B, MIR3158-1, MIR3158-2, MIR3188, MIR3193, MIR3614, MIR4252, MIR4429, MIR4440, MIR4478, MIR4505, MIR4513, MIR4530, MIR4681, MIR4698, MIR567, MIR589, MIR612, MIR661,
MIRLET7BHG, MLPH, MLXIPL, MN1, MNT, MPC1, MPC2, MPST, MSMB, MT2A, MTUS1, MYB, MYBPC2, MYL6, MYLIP, MYO18A, MYZAP, NAB2, NAP1L4, NDST1, NECAB3, NEDD9, NFKB1, NIPAL3, NIPSNAP2,
NIT1, NLRX1, NMRAL1, NMRAL2P, NPR3, NPSR1-AS1, NR2F6, NR4A3, NRCAM, NRG4, NRP1, NSUN3, NT5DC3, NUBP2, NWD1, NXNL2, OBP2B, OLIG1, OPHN1, OTUD1, OTUD7B, OVOL2, P4HA2, PA2G4P4, PADI3,
PALMD, PAPSS2, PARP4, PBLD, PDE7A, PDLIM1, PDZK1, PFDN2, PHACTR4, PI16, PIK3R3, PIM3, PIPOX, PLA1A, PLAT, PLCB1, PLEKHA2, PLEKHD1, PLEKHH1, PLIN5, PMEPA1, PMM2, POLI, POLRMT, PORCN,
PPL, PPM1J, PPM1M, PPP1R14A, PPP4C, PRDM10, PRDM10-DT, PRKAG2, PRL, PRSS22, PRSS37, PSEN2, PTGDS, PTGR1, PTK6, PTP4A2, PTPRO, PWWP2B, QPRT, QSOX1, QSOX2, RAB26, RAB40C, RALGPS2, RAPGEF3,
RARA, RASA3, RASGEF1B, RAVER1, RCOR3, RDX, REEP4, RFX4, RGS10, RGS4, RHOC, RHOD, RHOF, RIGI, RIPK4, RNF223, RNF224, RNH1, RPL12, RPRM, RPS6KL1, RRBP1, RTKN, S100A10, SACK1E,
SCGB1D2, SCNN1A, SEC31A, SEH1L, SEMA3B, SEPTIN8, SEPTIN9, SETD2, SF3B2, SFMBT1, SGCA, SH2B3, SHMT1, SIRT5, SKIL, SLC10A3, SLC11A2, SLC25A24, SLC25A36, SLC25A45, SLC25A47, SLC29A1, SLC33A2, SLC34A2, SLC43A2,
SLC46A2, SLC47A2, SLC49A3, SLC6A12, SLC7A1, SLC7A5, SLC7A5P1, SLC7A5P2, SLCO4A1, SLIT3, SNORD1A, SNORD1B, SNX9, SP1, SPATA13, SPIRE2, SPSB3, SPTBN5, SRD5A3, SRMS, SSPN, ST6GALNAC1, ST8SIA4, SULT1A2, SULT1C2,
SULT2B1, SURF4, SYNDIG1, SYNJ2, SYT17, TAGLN2, TANK, TAX1BP1, TBC1D26, TBKBP1, TBXA2R, TCF21, TCF7L1, TCIRG1, TDRD9, TECPR1, TES, TEX19, TFAP2C, TGFA, THBS1, TINAGL1, TIPARP, TIPARP-AS1, TJP1,
TLN2, TMED4, TMEM120A, TMEM121B, TMEM144, TMEM178A, TMEM186, TMEM205, TMEM215, TMEM37, TMEM61, TMPRSS4, TNC, TNFRSF12A, TNFRSF18, TNFSF15, TNNC1, TNS3, TP53I11, TP53INP2, TPCN1, TPD52L1, TPM3, TRAM1, TRIM14,
TRPM7, TSPAN14, TST, TTC39B, TTC39C, TUBA1A, TUBA8, TUBB2B, UBC, UBE2I, UCKL1-AS1, UNC93A, UTP3, VCAN, VPS26C, VWA3B, WDR89, WWTR1-AS1, XYLB, YDJC, YPEL2, ZBTB7A, ZC2HC1C, ZC3H14, ZFYVE28,
ZIC2, ZNF185, ZNF3, ZNF474, ZNF629, ZNF641, ZNF669
